hepatitis B
Rattus norvegicus, Rat Genome Database disease ontology annotations

A viral hepatitis that results in inflammation located in liver, has material basis in Hepatitis B virus (Orthohepadnavirus hominoidei), which is transmitted by sexual contact, blood transfusions, or fomites like needles or syringes. The infection has symptom fever, fatigue, loss of appetite, nausea, vomiting, abdominal pain, clay-colored bowel movements, joint pain, and jaundice.

Identifier: DOID:2043
Synonyms: hepatitis B infection; hepatitis B virus infection
Parent terms: is a Hepadnaviridae Infections; is a Human Viral Hepatitis
Child terms with annotated genes: Chronic Hepatitis B (65)
Evidence codes: ISO sequence orthology

Genes annotated directly (87):
- Aicda (activation-induced cytidine deaminase): treatment, ISO PMID:28063995
- Ca9 (carbonic anhydrase 9): disease progression, ISO PMID:32297155
- Ccl4 (C-C motif chemokine ligand 4): ISO PMID:21914058
- Ccl5 (C-C motif chemokine ligand 5): disease progression, ISO PMID:19017985; ISO PMID:30536991 | susceptibility, ISO PMID:22576913; ISO PMID:23336202
- Ccnd2 (cyclin D2): ISO PMID:33320844 | disease progression, ISO PMID:20414251
- Ccr3 (C-C motif chemokine receptor 3): ISO PMID:19185001
- Ccr5 (C-C motif chemokine receptor 5): disease progression, ISO PMID:17063508 | susceptibility, ISO PMID:27892677; ISO PMID:29239247
- Cd68 (Cd68 molecule): ISO PMID:9699943
- Ctla4 (cytotoxic T-lymphocyte-associated protein 4): disease progression, ISO PMID:15452244
- Ctnnb1 (catenin beta 1): ISO PMID:25536643
- Cxcl10 (C-X-C motif chemokine ligand 10): disease progression, ISO PMID:18325387
- Cyp27b1 (cytochrome P450, family 27, subfamily b, polypeptide 1): severity, ISO PMID:22963605
- Dock8 (dedicator of cytokinesis 8): disease progression, ISO PMID:32297155
- Eftud2 (elongation factor Tu GTP binding domain containing 2): susceptibility, ISO PMID:34436958
- Eif2ak2 (eukaryotic translation initiation factor 2-alpha kinase 2): disease progression, ISO PMID:11861827
- Fas (Fas cell surface death receptor): ISO PMID:12526294
- Faslg (Fas ligand): ISO PMID:12526294
- Fbxo11 (F-box protein 11): ISO PMID:29603830
- Foxp3 (forkhead box P3): ISO PMID:21086571
- Hp (haptoglobin): ISO from CTD PMID:16597321
- Ifna1 (interferon, alpha 1): ISO from CTD PMID:15504288
- Ifna2 (interferon alpha 2): treatment, ISO PMID:8509638
- Ifnar2 (interferon alpha and beta receptor subunit 2): ISO from CTD | susceptibility, ISO from OMIM
- Ifnb1 (interferon beta 1): ISO from CTD PMID:15994231
- Ifng (interferon gamma): ISO from CTD PMID:15994231
- Ifngr1 (interferon gamma receptor 1): ISO from CTD; ISO from OMIM; ISO from ClinVar PMID:10192386
- Il10 (interleukin 10): treatment, ISO PMID:27644568
- Il10rb (interleukin 10 receptor subunit beta): ISO from CTD; ISO from OMIM
- Il18 (interleukin 18): disease progression, ISO PMID:19466545 | susceptibility, ISO PMID:27429592
- Il2 (interleukin 2): ISO PMID:25968473
- Il21 (interleukin 21): ISO PMID:29544722
- Il27 (interleukin 27): ISO PMID:22766719; ISO PMID:26925776 | exacerbates, ISO PMID:19081304
- Il2rb (interleukin 2 receptor subunit beta): disease progression, ISO PMID:29307521
- Il4 (interleukin 4): treatment, ISO PMID:28051794
- Il6 (interleukin 6): ISO PMID:27268603
- Irf1 (interferon regulatory factor 1): disease progression, ISO PMID:11861827
- Kat2a (lysine acetyltransferase 2A): treatment, ISO PMID:23913178
- Klrk1 (killer cell lectin like receptor K1): treatment, ISO PMID:17991774; ISO PMID:28318408
- Lox (lysyl oxidase): ISO from CTD PMID:16023247
- Loxl2 (lysyl oxidase-like 2): ISO from CTD PMID:16023247
- Map4k4 (mitogen-activated protein kinase kinase kinase kinase 4): ISO PMID:21196414
- Mbl2 (mannose binding lectin 2): disease progression, ISO PMID:16231358
- Mir100 (microRNA 100): ISO from CTD PMID:28545106
- Mir122 (microRNA 122): ISO from CTD PMID:28545106 | severity, ISO PMID:22105316
- Mir125b2 (microRNA 125b-2): ISO from CTD PMID:28545106
- Mir146a (microRNA 146a): ameliorates, ISO PMID:27210312
- Mir148a (microRNA 148a): ISO from CTD PMID:28545106
- Mir155 (microRNA 155): ISO PMID:29349567
- Mir190a (microRNA 190a): ISO from CTD PMID:28545106
- Mir192 (microRNA 192): ISO from CTD PMID:28545106
- Mir193b (microRNA 193b): ISO from CTD PMID:28545106
- Mir194-2 (microRNA 194-2): ISO from CTD PMID:28545106
- Mir204 (microRNA 204): ISO from CTD PMID:28545106
- Mir28 (microRNA 28): ISO from CTD PMID:28545106
- Mir365b (microRNA 365b): ISO from CTD PMID:28545106
- Mir455 (microRNA 455): ISO from CTD PMID:28545106
- Mir99a (microRNA 99a): ISO from CTD PMID:28545106
- Mirlet7c-1 (microRNA let-7c): ISO from CTD PMID:28545106
- Mpl (MPL proto-oncogene, thrombopoietin receptor): ISO PMID:23157389
- Mthfr (methylenetetrahydrofolate reductase): susceptibility, ISO PMID:18222012
- Myd88 (MYD88, innate immune signal transduction adaptor): ISO PMID:28370778
- Nfkbia (NFKB inhibitor alpha): susceptibility, ISO PMID:25223483
- Pdcd1 (programmed cell death 1): disease progression, ISO PMID:28667037; ISO PMID:31770816 | susceptibility, ISO PMID:29786123
- Plau (plasminogen activator, urokinase): severity, ISO PMID:18691743
- Plaur (plasminogen activator, urokinase receptor): severity, ISO PMID:18691743
- Prex2 (phosphatidylinositol-3,4,5-trisphosphate-dependent Rac exchange factor 2): ISO PMID:25151370
- Prkcsh (PRKCSH beta subunit of glucosidase II): treatment, ISO PMID:24769044
- Pten (phosphatase and tensin homolog): exacerbates, ISO PMID:31604033
- Rnasel (ribonuclease L): ISO PMID:11861827
- RT1-Ba (RT1 class II, locus Ba): disease progression, ISO PMID:20718347 | susceptibility, ISO PMID:17845309; ISO PMID:30168489
- RT1-Bb (RT1 class II, locus Bb): ISO PMID:29979894 | treatment, ISO PMID:29042702
- RT1-Ha (RT1 class II, locus Ha): disease progression, ISO PMID:27051043
- RT1-Hb-ps1 (RT1 class II, locus Hb, pseudogene 1): disease progression, ISO PMID:22496224 | severity, ISO PMID:26197724 | susceptibility, ISO PMID:27051043 | treatment, ISO PMID:27083422
- Samhd1 (SAM and HD domain containing deoxynucleoside triphosphate triphosphohydrolase 1): ISO PMID:24317272
- Slc10a1 (solute carrier family 10 member 1): ISO from CTD PMID:25550158
- Stat4 (signal transducer and activator of transcription 4): ISO from CTD PMID:27444301
- Sting1 (stimulator of interferon response cGAMP interactor 1): ISO PMID:27312012
- Tlr2 (toll-like receptor 2): treatment, ISO PMID:30008718
- Tlr3 (toll-like receptor 3): disease progression, ISO PMID:30143709 | susceptibility, ISO PMID:22825813
- Tlr9 (toll-like receptor 9): susceptibility, ISO PMID:25388852
- Tnf (tumor necrosis factor): severity, ISO PMID:12915457 | treatment, ISO PMID:27644568
- Trem1 (triggering receptor expressed on myeloid cells 1): ISO PMID:27328755
- Ugt1a1 (UDP glucuronosyltransferase family 1 member A1): susceptibility, ISO PMID:29239247
- Ugt1a6a (UDP glucuronosyltransferase family 1 member A6a): susceptibility, ISO PMID:29239247
- Vdr (vitamin D receptor): disease progression, ISO PMID:19693091 | susceptibility, ISO PMID:16733893
- Xrcc1 (X-ray repair cross complementing 1): susceptibility, ISO PMID:23454624
- Zc3h12a (zinc finger CCCH type containing 12A): treatment, ISO PMID:31926181

Shown not to apply (4):
- Tnf : no association, ISO PMID:27644568
- Mthfr : no association, ISO PMID:18222012
- RT1-Ba : no association, ISO PMID:24510573
- Il10 : no association, ISO PMID:27644568

Further genes annotated to more specific terms (38):
- Adar (adenosine deaminase, RNA-specific)
- Apoa1 (apolipoprotein A1)
- Apoe (apolipoprotein E)
- Birc3 (baculoviral IAP repeat-containing 3)
- C2 (complement C2)
- Ccl2 (C-C motif chemokine ligand 2)
- Ccn2 (cellular communication network factor 2)
- Cd163 (CD163 molecule)
- Cd1d1 (CD1d1 molecule)
- Cd274 (CD274 molecule)
- Cemip2 (cell migration inducing hyaluronidase 2)
- Eif2ak3 (eukaryotic translation initiation factor 2 alpha kinase 3)
- Gpt (glutamic--pyruvic transaminase)
- Ido1 (indoleamine 2,3-dioxygenase 1)
- Ifnl1 (interferon, lambda 1)
- Il12a (interleukin 12A)
- Il12b (interleukin 12B)
- Il1rl1 (interleukin 1 receptor-like 1)
- Il33 (interleukin 33)
- Itih4 (inter-alpha-trypsin inhibitor heavy chain 4)
- Jak1 (Janus kinase 1)
- Keap1 (Kelch-like ECH-associated protein 1)
- Klrc1 (killer cell lectin like receptor C1)
- Krt18 (keratin 18)
- Lepr (leptin receptor)
- Ncr1 (natural cytotoxicity triggering receptor 1)
- Ppp1r15a (protein phosphatase 1, regulatory subunit 15A)
- Prdm1 (PR/SET domain 1)
- RT1-Db1 (RT1 class II, locus Db1)
- Stat2 (signal transducer and activator of transcription 2)
- Tap1 (transporter 1, ATP binding cassette subfamily B member)
- Tert (telomerase reverse transcriptase)
- Tgfb1 (transforming growth factor, beta 1)
- Tlr4 (toll-like receptor 4)
- Tnfaip3 (TNF alpha induced protein 3)
- Tnfsf13b (TNF superfamily member 13b)
- Ube2l3 (ubiquitin-conjugating enzyme E2L 3)
- Zfhx3 (zinc finger homeobox 3)
